Organism: Homo sapiens
Source: HGNC gene groups

Members (6):
SLC27A1, SLC27A2, SLC27A3, SLC27A4, SLC27A5, SLC27A6

Gene group: Solute carrier family 27 (SLC27)
References: PMID:23506886.
Identifier: HGNC group 2178
Parent terms: subgroup of Solute carrier families (SLC)
